Organism: Saccharomyces cerevisiae
Source: YeastEnrichr library GO Biological Process 2018
Set type: genes annotated to a Gene Ontology biological process

Genes (66):
PAF1, SNM1, LSM7, LSM6, DSS1, RPL30, TSR4, RPL1B, PWP1, EBP2, GEP3, POP5, RPS7A, UTP22, SNF6, RRP7, NOP14, NOP10, MTR4, PRP43, RIO2, POP1, RRP1, POP7, UTP30,
DRS1, ENP1, RRP36, XRN1, HAS1, CBF5, ZUO1, RIX1, RRP9, SPB4, REX4, CIC1, SRD1, IMP3, TIF6, RRP5, MRM1, PLM2, HCA4, RRP8, SNU66, POP4, NHP2, TMA64, UTP21,
PUS5, DIP2, NOG1, POP6, ENP2, SQS1, RPL1A, IMP4, GLC7, ROK1, DIS3, TOS4, RPS7B, RPL3, POP3, RIO1

Gene set: rRNA processing (GO:0006364)
